Organism: Caenorhabditis elegans
Source: Alliance of Genome Resources disease annotations
Evidence codes: IEA electronic annotation

Associated genes (1):
- T24B8.7 (UBA domain-containing protein): implicated via orthology, IEA based on USP9X (Hsa)

Disease: non-syndromic X-linked intellectual disability 99
A non-syndromic X-linked intellectual disability characterized by developmental delay, hypotonia, and variable behavioral abnormalities that has material basis in hemizygous mutation in the USP9X gene on chromosome Xp11.4.
Identifier: DOID:0112026
Synonyms: MRX99; XLID99; X-linked intellectual developmental disorder 99; X-linked intellectual disability 99; X-linked mental retardation 99
Parent terms: is a non-syndromic X-linked intellectual disability; is a X-linked recessive disease
